Organism: Homo sapiens
Source: LncTarD

Positively regulated targets (1):
- LINC00336 (long independently transcribed non-coding RNA 336): Lung cancer, transcriptional regulation, tumorigenesis(+);ferroptosis(-); PMID 30787392

Negatively regulated targets (1):
- XIST (X inactive specific transcript): Osteosarcoma, tumorigenesis(+);cell proliferation(+);cell migration(+);epithelial to mesenchymal transition(+); PMID 33816232

Regulator (lncRNA or gene): ELAVL1 (ELAV like RNA binding protein 1)
